Organism: Homo sapiens
Source: Enrichr library DepMap WG CRISPR Screens Broad CellLines 2019
Set type: genes whose CRISPR knockout reduces the fitness of a cancer cell line
Resource: https://depmap.org/

Genes (328):
AAAS ACLY ACOT12 ACOT4 ACSL3 ADAT3 ADCY3 ADNP ADSS2 ALX3 AMY2A ANKS6 ARF6 ARHGEF40 ARID1A ARID3A ARMC5 ARMC6 ARMH1 ASCC3 ASF1B ATG4B ATIC ATP1B3 ATP5MC1
BCAN BCL11B BCL2 BCL2L2 BEND3 BPTF BRAT1 C12orf56 C16orf86 C1QTNF9B CAD CAND1 CBFB CBLN1 CCDC106 CCDC144NL CCDC43 CCNB1IP1 CCNC CCND3 CD3D CD3G CD5 CDK4 CDK5RAP2
CEBPA CENPP CEP55 CEP68 CHD8 CLCC1 CLK2 CMIP CS CTAGE9 CTBP1 CTBP2 CTDNEP1 CUL7 CYFIP1 CYP27B1 DCAF6 DCPS DDA1 DDN DDX19B DEPDC5 DET1 DHX29 DLST
DMRTA2 DNAJB12 DNAJB6 DNAJC19 DNMT1 DOT1L DPH2 DPPA3 DPPA5 DUSP10 ECT2L EGLN2 EIF3J EIF4E2 ELOA ELOF1 EMC2 ENSA EP300 EPC1 ERICH5 EXTL1 FAM161B FBXO42 FEM1A
FIBP FIMP1 FMO1 FNDC10 FOXL2 FPGS FRG2C FZR1 GAB2 GART GCSH GFI1 GFPT1 GGNBP2 GGT1 GLS2 GOLGA6L10 GOLGA6L6 GOLGA8N GPHRA GPR137 GSTM3 GTF2H5 GTF3C3 GZMH
H2AC14 H2BC15 H2BC18 H2BC21 H2BC3 H2BC5 H3-5 HAPLN2 HERC2 HNRNPA1L2 HOXD11 HS6ST1 HSD11B1L HSD3B7 HSPA8 IFNLR1 IGSF3 IL24 INTS12 IPPK ISYNA1 ITCH JPH4 KCNA10 KCNJ4
KCTD10 KCTD5 KEAP1 KMT2D KRT17 KRTAP5-9 LCK LCMT1 LCN10 LDB1 LEF1 LEO1 LILRA5 LIMD1 LRWD1 LSM10 LTB4R LTB4R2 MAML1 MAPK14 MAST3 MBNL1 MED15 MED23 MED24
MEN1 MEPE MEX3A MINDY1 MINDY2 MOK MTA2 MTHFD1 MTR MTRNR2L1 MXRA7 MYB MYO18A NAMPT NANOG NBPF15 NCSTN NIPBL NLRP13 NMNAT1 NPIPA5 NPIPB6 NPRL2 NUP37 OGDH
OGFR OR4N2 OR4N4 OR4Q3 ORAI3 OSBPL7 OTX1 OVGP1 PACS2 PAGR1 PAICS PAN2 PAXIP1 PCGF1 PEBP1 PEF1 PER2 PFAS PIK3CA PIK3R1 POLR1G POTEM PPME1 PRAMEF5 PRKAR1A
PRODH PRR22 PSAT1 PSEN1 PSENEN PSME2 PSMF1 PTAR1 PTMA PTP4A2 RAET1L RANBP1 RARRES2 RBPJ RBX1 RFFL RFK RHOA RHOH RIF1 RILPL2 RIPK3 RNASE13 RPP25L RPRD2
RPUSD3 RUNX1 SAFB SAP130 SCAF8 SCNM1 SCPEP1 SCRN2 SEC23A SGPP1 SKAP1 SLC16A1 SLC1A5 SLC20A1 SLC22A17 SLC25A1 SLC2A1 SLC35G6 SLC38A2 SLC4A5 SLX9 SMAGP SMARCA5 SMARCC1 SMG8
SMUG1 SNRPB2 SREK1 STAMBP STK11 STMN1 STUB1 SUB1 SUCLA2 SUCLG1 SUDS3 TADA1 TAF6L TCF12 TCF3 TEAD3 TIPRL TMEM240 TMX1 TNPO1 TPK1 TRIM49C TRNP1 TSC1 TSC2
TYMS UAP1 UMPS UPF3A UQCC1 UQCC2 USH1G VPS37C VPS45 VPS4B WBP1L WDR48 WDR83 WDR86 WDR88 XPO6 YBX3 YWHAZ ZAP70 ZBTB39 ZC3H11A ZDHHC7 ZEB1 ZFP57 ZFR
ZNF335 ZNF506 ZNF629

Gene list: SUP-T1
